Organism: Mus musculus
Source: Alliance of Genome Resources curated wild-type expression (part 1 of 2)
Aspect: anatomical structure
Further genes annotated only to more specific terms: 1143

Genes expressed here (1059):
- Creb3: (TS23, RNA in situ)
- Scarb2: (TS23, RNA in situ)
- Pml (promyelocytic leukemia): (TS23, RNA in situ)
- Zfp553: (TS23, RNA in situ)
- Polr1h (RNA polymerase I subunit H): (TS23, RNA in situ)
- Klhl26: (TS23, RNA in situ)
- Zkscan17 (zinc finger with KRAB and SCAN domains 17): (TS23, RNA in situ)
- Zfp719: (TS23, RNA in situ)
- Maz: (TS23, RNA in situ)
- Foxp1: (TS23, RNA in situ)
- Maml1: (TS23, RNA in situ)
- Mesp2: (TS23, RNA in situ)
- Max: (TS23, RNA in situ)
- Rps6kb1: (TS23, RNA in situ)
- Bspry: (TS23, RNA in situ)
- Cog2: (TS23, RNA in situ)
- Bard1: (TS23, RNA in situ)
- Zfp566 (zinc finger protein 566): (TS23, RNA in situ)
- Prdm15: (TS23, RNA in situ)
- Zfp292: (TS23, RNA in situ)
- Trim39: (TS23, RNA in situ)
- Smndc1: (TS23, RNA in situ)
- Zfp740: (TS23, RNA in situ)
- Rtn2: (TS23, RNA in situ)
- Csnk2b: (TS23, RNA in situ)
- Jade1: (TS23, RNA in situ)
- Timm10: (TS23, RNA in situ)
- Trim27: (TS23, RNA in situ)
- Cops6: (TS23, RNA in situ)
- Akt2: (TS23, RNA in situ)
- Trak2: (TS23, RNA in situ)
- Hoxd8: (TS23, RNA in situ)
- Llgl1: (TS23, RNA in situ)
- Ltbp1: (TS23, RNA in situ)
- Arsa: (TS23, RNA in situ)
- Nfya: (TS23, RNA in situ)
- Nxph3: (TS23, RNA in situ)
- Hmgn2: (TS23, RNA in situ)
- Zscan21: (TS23, RNA in situ)
- Sp1: (TS23, RNA in situ)
- Arrb1: (TS23, RNA in situ)
- E2f4: (TS23, RNA in situ)
- Med17: (TS23, RNA in situ)
- Traf7: (TS23, RNA in situ)
- Trim21: (TS23, RNA in situ)
- Prkce: (TS23, RNA in situ)
- Gsto1: (TS23, RNA in situ)
- Rnf41: (TS23, RNA in situ)
- Plxna1: (TS23, RNA in situ)
- Pax1: (TS23, RNA in situ)
- Stmn2: (TS23, RNA in situ)
- Adrm1: (TS23, RNA in situ)
- Mga: (TS23, RNA in situ)
- Ntrk2: (TS23, RNA in situ)
- Rnf130 (ring finger protein 130): (TS23, RNA in situ)
- Sh3rf1 (SH3 domain containing ring finger 1): (TS23, RNA in situ)
- Zbtb38: (TS23, RNA in situ)
- Fgd5: (TS23, RNA in situ)
- Zfp13 (zinc finger protein 13): (TS23, RNA in situ)
- Six5 (sine oculis-related homeobox 5): (TS23, RNA in situ)
- Smarca1: (TS23, RNA in situ)
- Tigd5: (TS23, RNA in situ)
- Zfp207: (TS23, RNA in situ)
- Elf4: (TS23, RNA in situ)
- Klhl40: (TS23, RNA in situ)
- Akap10: (TS23, RNA in situ)
- Neurog1: (TS23, RNA in situ)
- Mier3: (TS23, RNA in situ)
- Mtus1: (TS23, RNA in situ)
- Daam1: (TS23, RNA in situ)
- Dbp: (TS23, RNA in situ)
- Sp7: (TS23, RNA in situ)
- Zfyve16: (TS23, RNA in situ)
- Rock2 (Rho-associated coiled-coil containing protein kinase 2): (TS23, RNA in situ)
- Zfp46: (TS23, RNA in situ)
- Ercc6: (TS23, RNA in situ)
- Ccl27a: (TS23, RNA in situ)
- Gtf2h2: (TS23, RNA in situ)
- Hoxa11os: (TS23, RNA in situ)
- Bmi1: (TS23, RNA in situ)
- Fbxo11: (TS23, RNA in situ)
- Sin3a: (TS23, RNA in situ)
- Flii: (TS23, RNA in situ)
- Zfp92: (TS23, RNA in situ)
- Nfkb1: (TS23, RNA in situ)
- Macf1: (TS23, RNA in situ)
- Tbx5: (TS23, RNA in situ)
- Ecd: (TS23, RNA in situ)
- Hif3a: (TS23, RNA in situ)
- Zmym4: (TS23, RNA in situ)
- Gna13: (TS23, RNA in situ)
- Zfp27: (TS23, RNA in situ)
- Phf21a: (TS23, RNA in situ)
- Bambi: (TS23, RNA in situ)
- Bach2: (TS23, RNA in situ)
- Chek2: (TS23, RNA in situ)
- Pcbd2: (TS23, RNA in situ)
- Hoxb8: (TS23, RNA in situ)
- Zbtb37 (zinc finger and BTB domain containing 37): (TS23, RNA in situ)
- Ewsr1: (TS23, RNA in situ)
- Rpsa: (TS23, RNA in situ)
- Axin2: (TS23, RNA in situ)
- Col1a2: (TS23, RNA in situ)
- Lef1: (TS23, RNA in situ)
- Jarid2: (TS23, RNA in situ)
- Grk2: (TS23, RNA in situ)
- Tacc2: (TS23, RNA in situ)
- Oxnad1: (TS23, RNA in situ)
- Ctdsp2: (TS23, RNA in situ)
- Zfp773: (TS23, RNA in situ)
- Nfia: (TS23, RNA in situ)
- Csnk1g2: (TS23, RNA in situ)
- Cacna2d2: (TS23, RNA in situ)
- Otp: (TS23, RNA in situ)
- Rnf220: (TS23, RNA in situ)
- Prrx2: (TS23, RNA in situ)
- Ing4: (TS23, RNA in situ)
- Wnt5a: (TS23, RNA in situ)
- Zkscan16: (TS23, RNA in situ)
- Mzf1 (myeloid zinc finger 1): (TS23, RNA in situ)
- Sfrp1: (TS23, RNA in situ)
- Supt6: (TS23, RNA in situ)
- Hoxb9: (TS23, RNA in situ)
- Trim35: (TS23, RNA in situ)
- Msrb1: (TS23, RNA in situ)
- Ssr2: (TS23, RNA in situ)
- Sra1: (TS23, RNA in situ)
- Pelo: (TS23, RNA in situ)
- Traf2: (TS23, RNA in situ)
- Lrp1: (TS23, RNA in situ)
- Fgf12: (TS23, RNA in situ)
- Trim37: (TS23, RNA in situ)
- Drap1: (TS23, RNA in situ)
- Jdp2: (TS23, RNA in situ)
- E4f1: (TS23, RNA in situ)
- Tef: (TS23, RNA in situ)
- Eif3f: (TS23, RNA in situ)
- Isl2: (TS23, RNA in situ)
- Ctcf: (TS23, RNA in situ)
- Rac3: (TS23, RNA in situ)
- Kdm5d: (TS23, RNA in situ)
- Hoxd10: (TS23, RNA in situ)
- Trps1: (TS23, RNA in situ)
- Rela: (TS23, RNA in situ)
- Cenpb: (TS23, RNA in situ)
- Bax: (TS23, RNA in situ)
- Cebpg: (TS23, RNA in situ)
- Tspan13: (TS23, RNA in situ)
- Smurf1: (TS23, RNA in situ)
- Zfp30: (TS23, RNA in situ)
- Sertad1: (TS23, RNA in situ)
- Id2: (TS23, RNA in situ)
- Pdlim1: (TS23, RNA in situ)
- Skp1: (TS23, RNA in situ)
- Camk2g: (TS23, RNA in situ)
- Pkhd1l1: (TS23, RNA in situ)
- Zfp213: (TS23, RNA in situ)
- Dlx5: (TS23, RNA in situ)
- Crim1: (TS23, RNA in situ)
- Prdm1: (TS23, RNA in situ)
- Bmpr1a: (TS23, RNA in situ)
- Cx3cr1: (TS23, RNA in situ)
- Ticam1: (TS23, RNA in situ)
- Lrp10: (TS23, RNA in situ)
- Xbp1: (TS23, RNA in situ)
- Robo4: (TS23, RNA in situ)
- Mknk2: (TS23, RNA in situ)
- Nrip1: (TS23, RNA in situ)
- Csnk2a2: (TS23, RNA in situ)
- Hopx: (TS23, RNA in situ)
- Srebf1: (TS23, RNA in situ)
- Gtf2f2: (TS23, RNA in situ)
- Trim30a (tripartite motif-containing 30A): (TS23, RNA in situ)
- Maml3: (TS23, RNA in situ)
- Zmym5: (TS23, RNA in situ)
- Tgfbr2: (TS23, RNA in situ)
- Nectin2: (TS23, RNA in situ)
- Grik5: (TS23, RNA in situ)
- Sox17: (TS23, RNA in situ)
- Zbtb9: (TS23, RNA in situ)
- Mta3: (TS23, RNA in situ)
- Hdgf: (TS23, RNA in situ)
- Gtf3a: (TS23, RNA in situ)
- Foxp3: (TS23, RNA in situ)
- Bzw2: (TS23, RNA in situ)
- Ndrg1: (TS23, RNA in situ)
- Zfp12: (TS23, RNA in situ)
- Lztr1: (TS23, RNA in situ)
- Ncstn: (TS23, RNA in situ)
- Pbrm1: (TS23, RNA in situ)
- Rufy1: (TS23, RNA in situ)
- Vezf1: (TS23, RNA in situ)
- Zbtb16: (TS23, RNA in situ)
- Hoxb13 (homeobox B13): (TS23, RNA in situ)
- Zfp423: (TS23, RNA in situ)
- Alcam: (TS23, RNA in situ)
- Fhl1: (TS23, RNA in situ)
- Cldn5: (TS23, RNA in situ)
- Fhl3: (TS23, RNA in situ)
- Aff4: (TS23, RNA in situ)
- Ikzf5: (TS23, RNA in situ)
- Zfp28: (TS23, RNA in situ)
- Klhl9 (kelch-like 9): (TS23, RNA in situ)
- Map3k12: (TS23, RNA in situ)
- Sema6c: (TS23, RNA in situ)
- C1qtnf12: (TS23, RNA in situ)
- E2f1: (TS23, RNA in situ)
- Vegfc: (TS23, RNA in situ)
- Ggnbp2: (TS23, RNA in situ)
- Stk3 (serine/threonine kinase 3): (TS23, RNA in situ)
- Nisch: (TS23, RNA in situ)
- Pou6f2: (TS23, RNA in situ)
- Plagl2: (TS23, RNA in situ)
- Fabp3 (fatty acid binding protein 3, muscle and heart): (TS23, RNA in situ)
- Amfr: (TS23, RNA in situ)
- Hoxc6: (TS23, RNA in situ)
- Hmgn3: (TS23, RNA in situ)
- Fzd2: (TS23, RNA in situ)
- Scx: (TS23, RNA in situ)
- Mecom: (TS23, RNA in situ)
- Grhl2 (grainyhead like transcription factor 2): (TS23, RNA in situ)
- Med24: (TS23, RNA in situ)
- Stat4: (TS23, RNA in situ)
- Zfpl1: (TS23, RNA in situ)
- Zfp516: (TS23, RNA in situ)
- Otub1: (TS23, RNA in situ)
- Zbtb21: (TS23, RNA in situ)
- Bbx: (TS23, RNA in situ)
- Hmg20b (high mobility group 20B): (TS23, RNA in situ)
- Scmh1 (Scm polycomb group homolog 1): (TS23, RNA in situ)
- Zfp638: (TS23, RNA in situ)
- Birc5: (TS23, RNA in situ)
- Gna11: (TS23, RNA in situ)
- Map2k7: (TS23, RNA in situ)
- Arhgef12 (Rho guanine nucleotide exchange factor 12): (TS23, RNA in situ)
- Zhx1: (TS23, RNA in situ)
- Zkscan3: (TS23, RNA in situ)
- Phf23: (TS23, RNA in situ)
- Cnot4: (TS23, RNA in situ)
- Klf11: (TS23, RNA in situ)
- Akna: (TS23, RNA in situ)
- Chd8: (TS23, RNA in situ)
- Nbr1: (TS23, RNA in situ)
- Naip5: (TS23, RNA in situ)
- Nfatc3: (TS23, RNA in situ)
- Ncor1: (TS23, RNA in situ)
- Sharpin (SHANK-associated RH domain interacting protein): (TS23, RNA in situ)
- Cbfa2t3: (TS23, RNA in situ)
- Crip1: (TS23, RNA in situ)
- Rlf: (TS23, RNA in situ)
- Ring1: (TS23, RNA in situ)
- Zfp316 (zinc finger protein 316): (TS23, RNA in situ)
- Zfp24: (TS23, RNA in situ)
- Foxo1: (TS23, RNA in situ)
- Zfp105: (TS23, RNA in situ)
- Atp1b1: (TS23, RNA in situ)
- Zic4: (TS23, RNA in situ)
- Foxn2: (TS23, RNA in situ)
- Taf1: (TS23, RNA in situ)
- Ptgr1: (TS23, RNA in situ)
- Mgrn1: (TS23, RNA in situ)
- Snapc4: (TS23, RNA in situ)
- Zfpm2: (TS23, RNA in situ)
- Esr1: (TS23, RNA in situ)
- Aff3: (TS23, RNA in situ)
- Plagl1 (pleiomorphic adenoma gene-like 1): (TS23, RNA in situ)
- Zfp524: (TS23, RNA in situ)
- Trim68: (TS23, RNA in situ)
- Sst: (TS23, RNA in situ)
- Tcf7: (TS23, RNA in situ)
- Ppp2r1b: (TS23, RNA in situ)
- Rbpjl: (TS23, RNA in situ)
- Ifngr2: (TS23, RNA in situ)
- Limk2: (TS23, RNA in situ)
- Gtf2h3: (TS23, RNA in situ)
- Crip2: (TS23, RNA in situ)
- Scube1: (TS23, RNA in situ)
- Cxcl16: (TS23, RNA in situ)
- Deaf1: (TS23, RNA in situ)
- Kctd5: (TS23, RNA in situ)
- Crk: (TS23, RNA in situ)
- Satb1 (special AT-rich sequence binding protein 1): (TS23, RNA in situ)
- Zmym3: (TS23, RNA in situ)
- Zdhhc1: (TS23, RNA in situ)
- Fas: (TS23, RNA in situ)
- Thap7: (TS23, RNA in situ)
- Gata3: (TS23, RNA in situ)
- Zfp251: (TS23, RNA in situ)
- Tcf3: (TS23, RNA in situ)
- Ahnak: (TS23, RNA in situ)
- Grhl1: (TS23, RNA in situ)
- Kmt5b: (TS23, RNA in situ)
- Fhl5: (TS23, RNA in situ)
- Jag1: (TS23, RNA in situ)
- Pdgfra: (TS23, RNA in situ)
- Rab1a: (TS23, RNA in situ)
- Hdac2: (TS23, RNA in situ)
- Tfdp1 (transcription factor Dp 1): (TS23, RNA in situ)
- Creb3l3: (TS23, RNA in situ)
- Ccnd2: (TS23, RNA in situ)
- Nrf1: (TS23, RNA in situ)
- Zic3: (TS23, RNA in situ)
- Litaf: (TS23, RNA in situ)
- Rfx5: (TS23, RNA in situ)
- Brcc3: (TS23, RNA in situ)
- Rest: (TS23, RNA in situ)
- Hoxa9: (TS23, RNA in situ)
- Klhl21: (TS23, RNA in situ)
- Smad3: (TS23, RNA in situ)
- E2f7: (TS23, RNA in situ)
- Runx2: (TS23, RNA in situ)
- Egr2: (TS23, RNA in situ)
- Hoxd9: (TS23, RNA in situ)
- Adipor1: (TS23, RNA in situ)
- Rbm4: (TS23, RNA in situ)
- Morc4: (TS23, RNA in situ)
- Smarcd1: (TS23, RNA in situ)
- Zfp94: (TS23, RNA in situ)
- Nsd2: (TS23, RNA in situ)
- Zfp382 (zinc finger protein 382): (TS23, RNA in situ)
- Zfp646: (TS23, RNA in situ)
- Dlx3: (TS23, RNA in situ)
- Sall1: (TS23, RNA in situ)
- Ppp2ca: (TS23, RNA in situ)
- Zfp467: (TS23, RNA in situ)
- Psenen: (TS23, RNA in situ)
- Snapc2: (TS23, RNA in situ)
- Cxadr: (TS23, RNA in situ)
- Msx2: (TS23, RNA in situ)
- Bmyc: (TS23, RNA in situ)
- Hoxa3: (TS23, RNA in situ)
- Morf4l1: (TS23, RNA in situ)
- Taf5l: (TS23, RNA in situ)
- Abcd1: (TS23, RNA in situ)
- Dcun1d5: (TS23, RNA in situ)
- Ifitm3: (TS23, RNA in situ)
- Zfp90: (TS23, RNA in situ)
- Cyba: (TS23, RNA in situ)
- Nelfa: (TS23, RNA in situ)
- Ahctf1: (TS23, RNA in situ)
- Otx2: (TS23, RNA in situ)
- Nkx1-2 (NK1 homeobox 2): (TS23, RNA in situ)
- Zranb1: (TS23, RNA in situ)
- Zfp760: (TS23, RNA in situ)
- Akt1: (TS23, RNA in situ)
- Rarres2: (TS23, RNA in situ)
- Dmrt2 (doublesex and mab-3 related transcription factor 2): (TS23, RNA in situ)
- Lpp: (TS23, RNA in situ)
- Neurod6: (TS23, RNA in situ)
- Klf5: (TS23, RNA in situ)
- Zxdb (zinc finger, X-linked, duplicated B): (TS23, RNA in situ)
- Twist1: (TS23, RNA in situ)
- Creb3l1: (TS23, RNA in situ)
- Adamts16: (TS22, RT-PCR) PMID:31748609
- Aatf: (TS23, RNA in situ)
- Pkig: (TS23, RNA in situ)
- Klf10: (TS23, RNA in situ)
- Wbp4: (TS23, RNA in situ)
- Efnb1: (TS23, RNA in situ)
- Mfge8: (TS23, RNA in situ)
- Tbx19: (TS23, RNA in situ)
- Rnf149: (TS23, RNA in situ)
- Tnfaip3: (TS23, RNA in situ)
- Pnrc2: (TS23, RNA in situ)
- Jrk: (TS23, RNA in situ)
- Foxk1 (forkhead box K1): (TS23, RNA in situ)
- Elf2: (TS23, RNA in situ)
- Rfxank: (TS23, RNA in situ)
- Rnf168: (TS23, RNA in situ)
- Plag1 (pleiomorphic adenoma gene 1): (TS23, RNA in situ)
- Hic1: (TS23, RNA in situ)
- Stat5a: (TS23, RNA in situ)
- Smarce1: (TS23, RNA in situ)
- Nfx1: (TS23, RNA in situ)
- Rnf11: (TS23, RNA in situ)
- Irx2: (TS23, RNA in situ)
- Phf1: (TS23, RNA in situ)
- Elk4: (TS23, RNA in situ)
- Rbbp5 (retinoblastoma binding protein 5, histone lysine methyltransferase complex subunit): (TS23, RNA in situ)
- Nhlh1: (TS23, RNA in situ)
- Rhobtb3: (TS23, RNA in situ)
- Macroh2a3: (TS23, RNA in situ)
- Zfp449: (TS23, RNA in situ)
- U2af1: (TS23, RNA in situ)
- Zfp276: (TS23, RNA in situ)
- Crebbp (CREB binding protein): (TS23, RNA in situ)
- Hltf: (TS23, RNA in situ)
- 2610021A01Rik: (TS23, RNA in situ)
- Tnfsf13b: (TS23, RNA in situ)
- Sel1l: (TS23, RNA in situ)
- Col18a1: (TS23, RNA in situ)
- Usf1: (TS23, RNA in situ)
- Osr1: (TS23, RNA in situ)
- Tcf12: (TS23, RNA in situ)
- Ccnd1: (TS23, RNA in situ)
- Nfatc4: (TS23, RNA in situ)
- Timm13: (TS23, RNA in situ)
- Smarcd2: (TS23, RNA in situ)
- Dlx1: (TS23, RNA in situ)
- Zfp51: (TS23, RNA in situ)
- Rnf112: (TS23, RNA in situ)
- Gsx2: (TS23, RNA in situ)
- Nfix: (TS23, RNA in situ)
- Ldb2: (TS23, RNA in situ)
- Zmynd19: (TS23, RNA in situ)
- Gli1: (TS23, RNA in situ)
- Mrps25: (TS23, RNA in situ)
- Bhlhe22: (TS23, RNA in situ)
- Trip4 (thyroid hormone receptor interactor 4): (TS23, RNA in situ)
- Tfap2d: (TS23, RNA in situ)
- Postn: (TS23, RNA in situ)
- Zfp354b: (TS23, RNA in situ)
- Cux1: (TS23, RNA in situ)
- Zfand1: (TS23, RNA in situ)
- Gnai2: (TS23, RNA in situ)
- Klf12: (TS23, RNA in situ)
- Mybbp1a (MYB binding protein (P160) 1a): (TS23, RNA in situ)
- Dmrta1: (TS23, RNA in situ)
- Trim33: (TS23, RNA in situ)
- Nfkb2: (TS23, RNA in situ)
- Zfp97: (TS23, RNA in situ)
- Hoxc8: (TS23, RNA in situ)
- Zfp369: (TS23, RNA in situ)
- Stat6: (TS23, RNA in situ)
- Cbfa2t2: (TS23, RNA in situ)
- Smad7: (TS23, RNA in situ)
- Ensa: (TS23, RNA in situ)
- Cirsr: (TS23, RNA in situ)
- Lhx4: (TS23, RNA in situ)
- Col3a1: (TS23, RNA in situ)
- Ciz1: (TS23, RNA in situ)
- Gcm2: (TS23, RNA in situ)
- Znrf1: (TS23, RNA in situ)
- Smarcd3: (TS23, RNA in situ)
- Npas1 (neuronal PAS domain protein 1): (TS23, RNA in situ)
- Zfp1: (TS23, RNA in situ)
- Sf3a2: (TS23, RNA in situ)
- Piwil2: (TS23, RNA in situ)
- Csf1r: (TS23, RNA in situ)
- Map2k2: (TS23, RNA in situ)
- Thra: (TS23, RNA in situ)
- Gnao1: (TS23, RNA in situ)
- Zmat5: (TS23, RNA in situ)
- Sema3b: (TS23, RNA in situ)
- Eed: (TS23, RNA in situ)
- Pms1: (TS23, RNA in situ)
- Csrp1: (TS23, RNA in situ)
- Brd2: (TS23, RNA in situ)
- Maf: (TS23, RNA in situ)
- Dmtf1: (TS23, RNA in situ)
- Ppbp: (TS23, RNA in situ)
- Zbtb7a: (TS23, RNA in situ)
- Hoxc11: (TS23, RNA in situ)
- Zmat3: (TS23, RNA in situ)
- Gimap4 (GTPase, IMAP family member 4): (TS23, RNA in situ)
- Syngr1 (synaptogyrin 1): (TS23, RNA in situ)
- Chp1: (TS23, RNA in situ)
- Lsr: (TS23, RNA in situ)
- Mycl: (TS23, RNA in situ)
- Ncoa3: (TS23, RNA in situ)
- Smad5: (TS23, RNA in situ)
- Zfhx3: (TS23, RNA in situ)
- Uty: (TS23, RNA in situ)
- Zfp868: (TS23, RNA in situ)
- Gzf1: (TS23, RNA in situ)
- Exoc2: (TS23, RNA in situ)
- Rack1: (TS23, RNA in situ)
- Dr1: (TS23, RNA in situ)
- Obox5: (TS23, RNA in situ)
- Pknox1: (TS23, RNA in situ)
- Zfp14: (TS23, RNA in situ)
- Lmo2: (TS23, RNA in situ)
- Mynn: (TS23, RNA in situ)
- Heyl: (TS23, RNA in situ)
- Zfp526: (TS23, RNA in situ)
- Prdm4: (TS23, RNA in situ)
- Sart1: (TS23, RNA in situ)
- Zfp454: (TS23, RNA in situ)
- Boc: (TS23, RNA in situ)
- Sema4f: (TS23, RNA in situ)
- Yaf2: (TS23, RNA in situ)
- Rxrb: (TS23, RNA in situ)
- Fxyd6: (TS23, RNA in situ)
- Cops4: (TS23, RNA in situ)
- Mbnl3: (TS23, RNA in situ)
- Cnot6l: (TS23, RNA in situ)
- Nhlh2: (TS23, RNA in situ)
- Daxx (Fas death domain-associated protein): (TS23, RNA in situ)
- Pex5: (TS23, RNA in situ)
- Nr1i3: (TS23, RNA in situ)
- Cers6: (TS23, RNA in situ)
- Zfp626: (TS23, RNA in situ)
- Snx5: (TS23, RNA in situ)
- Zfp354c (zinc finger protein 354C): (TS23, RNA in situ)
- Hoxc5: (TS23, RNA in situ)
- Zfp653 (zinc finger protein 653): (TS23, RNA in situ)
- Zbtb8b: (TS23, RNA in situ)
- Fzd10: (TS23, RNA in situ)
- Hmgb1: (TS23, RNA in situ)
- Prss23: (TS23, RNA in situ)
- Zfp697: (TS23, RNA in situ)
- Phf3: (TS23, RNA in situ)
- Klf13: (TS23, RNA in situ)
- Zbtb44: (TS23, RNA in situ)
- Nkd2 (naked cuticle 2): (TS23, RNA in situ)
- Smarca4: (TS23, RNA in situ)
- Smarcc2: (TS23, RNA in situ)
- Rybp: (TS23, RNA in situ)
- Tshz2: (TS23, RNA in situ)
- Rnf115: (TS23, RNA in situ)
- Brca1: (TS23, RNA in situ)
- Zfp59: (TS23, RNA in situ)
- Rassf8: (TS23, RNA in situ)
- Kat2a: (TS23, RNA in situ)
- Zfp937: (TS23, RNA in situ)
- Tagln (transgelin): (TS23, RNA in situ)
- Arf1: (TS23, RNA in situ)
- Mrto4: (TS23, RNA in situ)
- Egfr (epidermal growth factor receptor): (TS23, RNA in situ)
- Meox1: (TS23, RNA in situ)
- Ighmbp2: (TS23, RNA in situ)
- Ltn1: (TS23, RNA in situ)
- Itga6: (TS23, RNA in situ)
- Itpripl2: (TS23, RNA in situ)
- Zfp384: (TS23, RNA in situ)
- Crat: (TS23, RNA in situ)
- Rnf25 (ring finger protein 25): (TS23, RNA in situ)
- Nr2f1: (TS23, RNA in situ)
- Med6: (TS23, RNA in situ)
- Gsc: (TS23, RNA in situ)
- Tut1 (terminal uridylyl transferase 1, U6 snRNA-specific): (TS23, RNA in situ)
- Sox18: (TS23, RNA in situ)
- En2: (TS23, RNA in situ)
- Mrps17: (TS23, RNA in situ)
- Zfp462: (TS23, RNA in situ)
- Efna3: (TS23, RNA in situ)
- Rtn4: (TS23, RNA in situ)

Structure: male associated reproductive structure
Identifier: EMAPA:28533
Parent terms: part of male reproductive system
Child terms with annotated genes: genital tubercle of male (311); mesorchium (10); ductus deferens (967); gubernaculum of male (8)
